Disease: Bell's palsy
Species: Mus musculus
Database: Alliance of Genome Resources disease annotations
Description: A facial paralysis resulting from dysfunction in the cranial nerve VII (facial nerve).
Identifier: DOID:12506
Synonyms: acute idiopathic facial neuropathy; acute inflammatory facial neuropathy; Bell's (facial) palsy; Bell's Palsies; Bell palsies; Bell palsy
Parent terms: is a facial paralysis; is a syndrome; is a Herpesviridae Infections
Evidence codes: IEA electronic annotation

Associated genes (1):
- Ppia (peptidylprolyl isomerase A): marker via orthology, IEA based on PPIA (Hsa)
